# sickle cell anemia

Organism: Homo sapiens
Source: Harmonizome dataset GWASdb SNP-Disease Associations
Set type: disease
Association: gene-disease associations by manual GWAS curation
Measurement: genetic association by data aggregation from genome-wide association and other genetic association studies

OMIM mapping confirmed by DO. [LS]. (Human Disease Ontology, DOID_10923)

Genes (72):
- NPRL3 (NPR3 like, GATOR1 complex subunit)
- BCL11A (BCL11 transcription factor A)
- OR51B5 (olfactory receptor family 51 subfamily B member 5)
- UGT1A10 (UDP glucuronosyltransferase family 1 member A10)
- HBB (hemoglobin subunit beta)
- UBQLNL (ubiquilin like)
- HBG1 (hemoglobin subunit gamma 1)
- OR51F1 (olfactory receptor family 51 subfamily F member 1)
- OR52I2 (olfactory receptor family 52 subfamily I member 2)
- CSNK2A1 (casein kinase 2 alpha 1)
- OR51E2 (olfactory receptor family 51 subfamily E member 2)
- OR51I1 (olfactory receptor family 51 subfamily I member 1)
- RRM1 (ribonucleotide reductase catalytic subunit M1)
- STIM1 (stromal interaction molecule 1)
- OTUD3 (OTU deubiquitinase 3)
- OR51B6 (olfactory receptor family 51 subfamily B member 6)
- PCIF1 (phosphorylated CTD interacting factor 1)
- NAP1L4 (nucleosome assembly protein 1 like 4)
- CSMD1 (CUB and Sushi multiple domains 1)
- RFX3 (regulatory factor X3)
- HBZ (hemoglobin subunit zeta)
- SYT9 (synaptotagmin 9)
- MCC (MCC regulator of Wnt signaling pathway)
- CDH9 (cadherin 9)
- SCAND3 (SCAN domain containing 3)
- PHEX (phosphate regulating endopeptidase X-linked)
- ST6GALNAC3 (ST6 N-acetylgalactosaminide alpha-2,6-sialyltransferase 3)
- PHACTR1 (phosphatase and actin regulator 1)
- HYKK (hydroxylysine kinase)
- SGCD (sarcoglycan delta)
- ABCB11 (ATP binding cassette subfamily B member 11)
- CDH26 (cadherin 26)
- CLEC12B (C-type lectin domain family 12 member B)
- CACNA2D2 (calcium voltage-gated channel auxiliary subunit alpha2delta 2)
- HK2 (hexokinase 2)
- ATP6V0A4 (ATPase H+ transporting V0 subunit a4)
- THRB (thyroid hormone receptor beta)
- NLGN4X (neuroligin 4 X-linked)
- PLEKHG1 (pleckstrin homology and RhoGEF domain containing G1)
- SRGAP1 (SLIT-ROBO Rho GTPase activating protein 1)
- BMPR1A (bone morphogenetic protein receptor type 1A)
- MAP2K5 (mitogen-activated protein kinase kinase 5)
- SEMA5A (semaphorin 5A)
- IL17RD (interleukin 17 receptor D)
- DSCAM (DS cell adhesion molecule)
- TMEM233 (transmembrane protein 233)
- SYCE3 (synaptonemal complex central element protein 3)
- PRMT8 (protein arginine methyltransferase 8)
- ARHGEF3 (Rho guanine nucleotide exchange factor 3)
- CNTN4 (contactin 4)
- SPRED3 (sprouty related EVH1 domain containing 3)
- NRP1 (neuropilin 1)
- SNX29 (sorting nexin 29)
- DRD2 (dopamine receptor D2)
- CDH13 (cadherin 13)
- PLPP3 (phospholipid phosphatase 3)
- MED27 (mediator complex subunit 27)
- PAX8 (paired box 8)
- INTS13 (integrator complex subunit 13)
- USP43 (ubiquitin specific peptidase 43)
- WWOX (WW domain containing oxidoreductase)
- RAD51B (RAD51 paralog B)
- SVIL (supervillin)
- SLC24A2 (solute carrier family 24 member 2)
- RNF220 (ring finger protein 220)
- JAKMIP1 (janus kinase and microtubule interacting protein 1)
- KLHL33 (kelch like family member 33)
- UROC1 (urocanate hydratase 1)
- CSGALNACT1 (chondroitin sulfate N-acetylgalactosaminyltransferase 1)
- C14orf132 (chromosome 14 open reading frame 132)
- LOC643542
- ACAN (aggrecan)

Link: http://jjwanglab.org/gwasdb/gwasdb2/gwasdb2/go_trait/DOID:10923
